Organism: Rattus norvegicus
Source: Rat Genome Database disease ontology annotations
Evidence codes: ISO sequence orthology

Genes annotated directly (1):
- Mrtfa (myocardin related transcription factor A): ISO from OMIM; ISO from ClinVar PMID:25741868

Disease: immunodeficiency 66
A primary immunodeficiency disease characterized by onset in infancy of recurrent bacterial infections and defective immune cell migration and chemotaxis primarily in neutrophils although other cell types may also be affected that has material basis in homozygous or compound heterozygous mutation in the MKL1 gene on chromosome 22q13.1-q13.2.
Identifier: DOID:0111998
Synonyms: IMD66; MRTFA-RELATED CONDITION
Parent terms: is a autosomal recessive disease; is a primary immunodeficiency disease
